# osteopathia striata with cranial sclerosis

Organism: Rattus norvegicus
Source: Rat Genome Database disease ontology annotations
Evidence codes: ISO sequence orthology; ISS sequence or structural similarity

An osteosclerosis characterized by longitudinal striations of the metaphyses of the long bones, sclerosis of the craniofacial bones, macrocephaly, cleft palate and hearing loss in females and fetal or neonatal lethality in males that has material basis in mutation in the AMER1 gene on chromosome Xq11.

Genes annotated directly (1):
- Amer1 (APC membrane recruitment protein 1): ISO from OMIM; ISO from CTD PMID:19079258; ISO from ClinVar PMID:19079258; 1 more

Identifier: DOID:0060886
Synonyms: AMER1-RELATED CONDITION; AMER1-RELATED DISORDERS; hyperostosis generalisata with striations; OSCS; osteopathia striata cranial sclerosis; Robinow-Unger syndrome
Parent terms: is a osteosclerosis
